Disease: choledochal cyst
Species: Rattus norvegicus
Database: Rat Genome Database disease ontology annotations
Description: A bile duct disease characterized by cystic dilation of one or more extrahepatic or intrahepatic bile ducts.
Identifier: DOID:899
Synonyms: Bile Duct Cyst; bile duct cysts; biliary cyst; Choledochal Cysts; Choledochal Cyst, Type I; Choledochal Cyst, Type II
Parent terms: is a bile duct disease; is a Digestive System Abnormalities; is a Cysts
Child terms with annotated genes: Caroli disease (3)
Evidence codes: ISO sequence orthology

Genes annotated directly (6):
- Aqp1 (aquaporin 1): ISO from CTD PMID:18988797
- Cftr (CF transmembrane conductance regulator): ISO from CTD PMID:18988797
- Kmt2d (lysine methyltransferase 2D): ISO from ClinVar
- Pkhd1 (PKHD1 ciliary IPT domain containing fibrocystin/polyductin): ISO PMID:15830394; ISO from CTD PMID:18988797
- Sct (secretin): ISO from CTD PMID:18988797
- Slc4a2 (solute carrier family 4 member 2): ISO from CTD PMID:18988797

Further genes annotated to more specific terms (2):
- Angpt2 (angiopoietin 2)
- Wdr19 (WD repeat domain 19)
